phosphatase activity (GO:0016791)
Caenorhabditis elegans, WormEnrichr library GO Molecular Function GeneRIF Predicted zscore

Set type: genes predicted for the term from their co-expression with genes already linked to it

Genes (200):
mig-38, rde-12, zfp-1, xrn-1, Y71F9B.6, mel-11, sdc-3, gex-3, unc-116, rig-4, snf-6, cul-3, phka-1, K10C3.4, magi-1, mcd-1, fnip-2, hex-3, tsct-2, hrpu-1, zfr-1, vps-15, vab-1, wnk-1, vps-11,
pqn-20, smc-4, ten-1, arid-1, Y71G12B.13, taf-6.2, npp-7, top-2, phkb-1, scc-3, snrp-200, slmp-1, T24B8.7, egl-27, nhl-2, rbm-26, rike-1, hecd-1, Y71H2B.8, bltp-2, mtm-3, mask-1, phkg-1, bris-1, lin-13,
fzr-1, unc-33, tol-1, unc-40, cept-2, Y48C3A.20, H05C05.1, sptf-3, hpo-11, rsr-2, alkb-8, zyg-9, cogc-1, Y38C1BA.1, sam-10, src-1, uba-2, sma-1, pod-1, top-3B, ecps-1, depd-5, spc-1, trm-2A, Y75B8A.13,
F41H10.3, attf-3, pipp-4P, xpd-1, cam-1, set-16, Y39A1A.22, mlst-8, magu-1, mep-1, cdh-4, tftc-1, reps-1, luc-7L3, scpr-1, tcer-1, tat-5, inpp-4B, chc-1, lin-7, let-765, vps-50, ubxn-3, Y77E11A.7, csk-1,
cip-2A, F54B3.1, M04F3.5, M01B12.4, tres-1, spk-1, mrck-1, rga-9, fhip-1, pole-1, dhhc-8, Y41D4B.4, hmp-2, uso-1, smc-3, sel-2, itsn-1, par-3, ama-1, daf-2, tsg-101, ztf-20, B0511.12, lst-6, sas-1,
let-526, dgk-4, lrp-2, npp-14, adpr-1, cnk-1, marc-6, gck-4, Y92H12BR.3, jac-1, cand-1, eel-1, trr-1, lin-36, unc-71, nurf-1, Y48G1C.8, wve-1, Y92H12BM.1, sax-7, C32D5.10, plx-1, clh-5, chd-7, pis-1,
mdt-17, trpp-9, Y50D7A.8, vbh-1, him-1, W04A8.6, ani-1, Y51F10.3, let-711, apc-17, cbp-1, ppm-1.D, ptc-1, rin-1, Y75B8A.6, rrf-3, ssl-1, C06B8.7, zoo-1, rga-4, prp-8, maco-1, hrpr-1, M03C11.3, sur-2,
Y60A3A.11, npp-3, emb-5, Y39G10AR.11, pqn-87, larp-1, unc-34, mtm-10, agef-1, cnt-2, hcp-1, ttc-7, lem-2, dip-2, gei-8, met-2, npp-6, gld-4, sfa-1, ints-1, lat-1, ZK688.5, scc-2, cmtr-1, rbc-2
